Disease: retinitis pigmentosa 2
Species: Mus musculus
Database: Alliance of Genome Resources disease annotations
Description: A retinitis pigmentosa that has material basis in mutation in the RP2 gene on chromosome Xp11.3.
Identifier: DOID:0110415
Synonyms: RP2; RP2-RELATED CONDITION; RP2-RELATED DISORDERS
Parent terms: is a X-linked monogenic disease; is a retinitis pigmentosa
Evidence codes: IEA electronic annotation; TAS traceable author statement

Associated genes (2):
- Arl3 (ADP-ribosylation factor-like 3): implicated, TAS (Tg(Rho-Arl3*Q71L)#Visu) PMID:26936825
- Rp2 (retinitis pigmentosa 2 homolog): implicated via orthology, IEA based on RP2 (Hsa), rp2 (Dre) | implicated, TAS (Rp2<tm1.2Asw>) PMID:23745007; TAS (Rp2<Gt(EUCJ0183f04)Hmgu>) PMID:25422369
